Organism: Danio rerio
Source: Gene Ontology annotations
Aspect: biological process
Evidence codes: IBA biological aspect of ancestor

Genes annotated directly (2):
- glb1l (galactosidase, beta 1 like): involved in, IBA
- si:dkey-224e22.2 (si:dkey-224e22.2): involved in, IBA

Further genes annotated to more specific terms (2):
galt gale

GO term: galactose catabolic process
The chemical reactions and pathways resulting in the breakdown of galactose, the aldohexose galacto-hexose.
Identifier: GO:0019388
Synonyms: galactose breakdown; galactose catabolism; galactose degradation
Parent terms: is a galactose metabolic process; is a hexose catabolic process
Child terms with annotated genes: beta-D-galactose catabolic process via UDP-galactose, Leloir pathway (2)
